lysosomal storage disease
Caenorhabditis elegans, Alliance of Genome Resources disease annotations

An inherited metabolic disorder that involve an abnormal accumulation of substances inside the lysosome resulting from defects in lysosomal function.

Identifier: DOID:3211
Synonyms: disorder of lysosomal enzyme; inborn lysosomal enzyme disorder; lysosomal enzyme disorder; lysosomal enzyme disorders; lysosomal storage diseases; lysosomal storage metabolism disorder
Parent terms: is a inherited metabolic disorder
Child terms with annotated genes: Danon disease (2); aspartylglucosaminuria (1); galactosialidosis (8); Schindler disease (1); cystinosis (1); mucopolysaccharidosis (8); beta-mannosidosis (1); Mannosidase Deficiency Diseases (2); Lysosomal Storage Diseases, Nervous System (41); lipid storage disease (341)
Further genes annotated only to more specific terms: 353
Evidence codes: IEA electronic annotation; IMP mutant phenotype

Associated genes (18):
- hlh-30 (Helix-loop-helix protein 30): implicated via orthology, IEA based on Mitf (Dme)
- hex-1 (Beta-hexosaminidase A): implicated via orthology, IEA based on hexb (Dre)
- ctsa-4.1 (Serine carboxypeptidase ctsa-4.1): implicated via orthology, IEA based on CTSA (Hsa)
- Y16B4A.2 (Carboxypeptidase): implicated via orthology, IEA based on CTSA (Hsa)
- ctsa-3.1 (Serine carboxypeptidase ctsa-3.1): implicated via orthology, IEA based on CTSA (Hsa)
- slc-17.1 (Sialin): implicated via orthology, IEA based on Slc17a5 (Mmu)
- ctsa-1.2 (Serine carboxypeptidase ctsa-1.2): implicated via orthology, IEA based on CTSA (Hsa)
- clh-6 (Chloride channel protein): implicated via orthology, IEA based on CLCN7 (Hsa), clcn7 (Dre)
- laat-1 (Lysosomal amino acid transporter 1): implicated, IMP (qx42) PMID:22822152
- ctsa-2 (Carboxypeptidase): implicated via orthology, IEA based on CTSA (Hsa)
- vps-16 (Vacuolar protein sorting-associated protein 16 homolog): implicated via orthology, IEA based on vps16 (Dre)
- apt-9 (ADP-ribosylation factor-binding protein GGA1): implicated via orthology, IEA based on Gga (Dme)
- slc-17.2 (putative transporter slc-17.2): implicated via orthology, IEA based on Slc17a5 (Mmu)
- ctsa-1.1 (Serine carboxypeptidase ctsa-1.1): implicated via orthology, IEA based on CTSA (Hsa)
- ctsa-3.2 (Serine carboxypeptidase ctsa-3.2): implicated via orthology, IEA based on CTSA (Hsa)
- gana-1 (Alpha-galactosidase): implicated via orthology, IEA based on Gla (Rno)
- ctsa-4.2 (Carboxypeptidase): implicated via orthology, IEA based on CTSA (Hsa)
- R04B3.2 (Glycosylasparaginase beta chain): implicated via orthology, IEA based on AGA (Hsa)
